determination of intestine left/right asymmetry
Gallus gallus, Gene Ontology annotations

Determination of the asymmetric location of the intestine loops with respect to the left and right halves of the organism.

Identifier: GO:0071908
Parent terms: is a determination of digestive tract left/right asymmetry
Aspect: biological process
Evidence codes: IEA electronic annotation

Genes annotated directly (1):
- NPHP3 (nephrocystin 3): involved in, IEA
